Organism: Homo sapiens
Source: Enrichr library PFOCR Pathways 2023
Set type: genes read from a pathway figure of a published paper
Resource: https://pfocr.wikipathways.org/

Genes (19):
BMP2, CASP3, DSP, HLCS, ICE2, KRT18, MMP9, MTOR, MYC, NACA, NCK2, PDK1, PLP2, PTEN, PXN, RHO, RICTOR, RSU1, VIM

Set: PMC7202451 F6
Study: PMC7202451
